Organism: Homo sapiens
Source: Enrichr library Jensen TISSUES
Set type: genes or proteins expressed in a tissue or cell type
Resource: http://tissues.jensenlab.org/

Genes (17):
CYP2C19 HELB HAO1 SCT TRT-TGT3 SLCO1A2 GAST SLCO2B1 DGCR12 TRT-AGT7 PPIG CYP2C9 CYP2D6 TRT-TGT6 TAS2R19 CYP3A4 PON2

Gene list: Juice
